mechanosensory neuron of chaeta
Drosophila melanogaster, Alliance of Genome Resources curated wild-type expression

Any neuron (FBbt:00005106) that has sensory dendrite in some chaeta and is capable of some detection of mechanical stimulus that is part of sensory perception.

Identifier: FBbt:00048508
Synonyms: BMN; bristle mechanosensory neuron; MBSN
Parent terms: is a mechanosensory eo neuron; is a bristle sensory neuron
Child terms with annotated genes: leg mechanosensory bristle mechanosensory neuron (1); adult thoracic mechanosensory chaeta neuron (1); mechanosensory neuron of adult head bristle (1)

Genes expressed here (1):
- ct (cut): (pupal stage P7, immunohistochemistry) PMID:17000765; (pupal stage P6, immunohistochemistry) PMID:17000765

Further genes annotated to more specific terms (2):
fru, Trpgamma
